autosomal recessive nonsyndromic deafness 23
Mus musculus, Rat Genome Database disease ontology annotations

An autosomal recessive nonsyndromic deafness that is characterized by prelingual onset with severe to profound, stable hearing loss and has material basis in mutation in the PCDH15 gene on chromosome 10q21.

Identifier: DOID:0110481
Synonyms: autosomal recessive deafness 23; AUTOSOMAL RECESSIVE NONSYNDROMIC HEARING LOSS 23; DFNB23
Parent terms: is a autosomal recessive nonsyndromic deafness
Evidence codes: IAGP association of genotype and phenotype; ISO sequence orthology

Genes annotated directly (1):
- Pcdh15 (protocadherin 15): IAGP from MouseDO; ISO from CTD; ISO from OMIM; 1 more
